Organism: Homo sapiens
Source: TransmiR v3, ChIP-seq

Level 1: binding at a predicted promoter (12):
hsa-mir-12119, hsa-mir-12136, hsa-mir-3193, hsa-mir-3679, hsa-mir-3691, hsa-mir-4477a, hsa-mir-4477b, hsa-mir-4524a, hsa-mir-4645, hsa-mir-611, hsa-mir-6800, hsa-mir-8089

Level 2: binding at a promoter supported by high-throughput data (5):
hsa-mir-4448, hsa-mir-22, hsa-mir-3192, hsa-mir-320b-2, hsa-mir-5089

Transcription factor: DACH1 (dachshund family transcription factor 1)
